Organism: Arabidopsis thaliana
Source: Gene Ontology annotations
Aspect: molecular function
Evidence codes: IBA biological aspect of ancestor; IDA direct assay; IEA electronic annotation

Genes annotated directly (2):
- AT1G71410 (ARM repeat superfamily protein): enables, IDA PMID:28751315; IEA
- AT1G22870 (kinase family with ARM repeat domain-containing protein): enables, IDA PMID:28751315; IEA

Genes annotated directly: enables, IBA (21):
AT1G03050, AT1G05020, AT1G14686, AT1G14910, AT1G25240, AT1G33340, AT1G68110, AT2G01600, AT2G01920, AT2G20760, AT2G25430, AT3G51890, AT4G02650, AT4G25940, AT4G32285, AT4G40080, AT5G10410, AT5G35200, AT5G57200, AT5G65370, CLC2

GO term: clathrin heavy chain binding
Binding to a clathrin heavy chain.
Identifier: GO:0032050
Parent terms: is a clathrin binding
